Organism: Homo sapiens
Source: MSigDB 2026.2.Hs, GO biological process

Members (7):
GNAO1, DRD4, DRD3, DRD2, FLNA, GNAI1, PRMT5

Gene set: GOBP_ADENYLATE_CYCLASE_INHIBITING_DOPAMINE_RECEPTOR_SIGNALING_PATHWAY
adenylate cyclase-inhibiting dopamine receptor signaling pathway
Exact source: GO:0007195
